microRNA set: mmu00360 Phenylalanine metabolism
Species: Mus musculus
Database: miEAA, miRWalk Pathways mature

microRNAs (4):
- mmu-miR-122-5p
- mmu-miR-124-3p
- mmu-miR-223-3p
- mmu-miR-340-5p
